# protein complex involved in cell adhesion

Organism: Xenopus tropicalis
Source: Gene Ontology annotations
Aspect: cellular component
Evidence codes: IBA biological aspect of ancestor

Any protein complex that is capable of carrying out some part of the process of cell adhesion to the cell matrix or to another cell.

Genes annotated directly (2):
- jam2 (junctional adhesion molecule 2): part of, IBA
- jam3 (junctional adhesion molecule 3): part of, IBA

Further genes annotated to more specific terms (29):
- itga1 (integrin subunit alpha 1)
- itga10 (integrin subunit alpha 10)
- itga11 (integrin subunit alpha 11)
- itga2 (integrin subunit alpha 2)
- itga2b (integrin subunit alpha 2b)
- itga2b.2 (integrin, alpha 2b (platelet glycoprotein IIb of IIb/IIIa complex, antigen CD41), gene 2)
- itga3 (integrin subunit alpha 3)
- itga4 (integrin subunit alpha 4)
- itga5 (integrin subunit alpha 5)
- itga6 (integrin subunit alpha 6)
- itga7 (integrin subunit alpha 7)
- itga8 (integrin subunit alpha 8)
- itga9 (integrin subunit alpha 9)
- itgad (integrin subunit alpha D)
- itgae (integrin subunit alpha E)
- itgal (integrin subunit alpha L)
- itgav (integrin subunit alpha V)
- itgax (integrin alpha-D)
- itgb1 (integrin subunit beta 1)
- itgb2 (integrin subunit beta 2)
- itgb3 (integrin subunit beta 3)
- itgb4 (integrin subunit beta 4)
- itgb5 (integrin subunit beta 5)
- itgb6 (integrin subunit beta 6)
- itgb7 (integrin subunit beta 7)
- itgb8 (integrin subunit beta 8)
- itgbl1 (integrin subunit beta like 1)
- LOC101735096 (integrin alpha-D)
- LOC116407803 (integrin alpha-M-like)

Identifier: GO:0098636
Parent terms: is a protein-containing complex
Child terms with annotated genes: integrin complex (29)
